Organism: Rattus norvegicus
Source: Alliance of Genome Resources disease annotations
Evidence codes: IEA electronic annotation

Associated genes (8):
- Tubb1 (tubulin, beta 1 class VI): implicated via orthology, IEA based on TUB2 (Sce)
- Tubb2a (tubulin, beta 2A class IIa): implicated via orthology, IEA based on TUB2 (Sce)
- Tubb2b (tubulin, beta 2B class IIb): implicated via orthology, IEA based on TUB2 (Sce)
- Tubb3 (tubulin, beta 3 class III): implicated via orthology, IEA based on TUB2 (Sce)
- Tubb4a (tubulin, beta 4A class IVa): implicated via orthology, IEA based on TUB2 (Sce)
- Tubb4b (tubulin, beta 4B class IVb): implicated via orthology, IEA based on TUB2 (Sce)
- Tubb5 (tubulin, beta 5 class I): implicated via orthology, IEA based on TUB2 (Sce)
- Tubb6 (tubulin, beta 6 class V): implicated via orthology, IEA based on TUB2 (Sce)

Further genes annotated to more specific terms (3):
- LOC100911252 (peptidyl-prolyl cis-trans isomerase A-like)
- Ppia (peptidylprolyl isomerase A)
- Ppial4d (peptidylprolyl isomerase A (cyclophilin A)-like 4D)

Disease: facial paralysis
Severe or complete loss of facial muscle motor function. This condition may result from central or peripheral lesions. Damage to CNS motor pathways from the cerebral cortex to the facial nuclei in the pons leads to facial weakness that generally spares the forehead muscles. FACIAL NERVE DISEASES generally results in generalized hemifacial weakness. NEUROMUSCULAR JUNCTION DISEASES and MUSCULAR DISEASES may also cause facial paralysis or paresis.
Identifier: DOID:13934
Synonyms: central facial paralyses; Central Facial Paralysis; facial palsies; Facial Palsy; Facial Paralyses, Peripheral; Facial Paresis
Parent terms: is a facial nerve disease; is a Paralysis
Child terms with annotated genes: congenital facial palsy with ptosis and velopharyngeal dysfunction (1); Bell's palsy (3)
